# hsa-miR-548l

Organism: Homo sapiens
Source: Harmonizome dataset TargetScan Predicted Conserved microRNA Targets
Set type: microRNA
Association: target gene-microRNA associations predicted using conserved miRNA seed sequences
Measurement: association by computational motif search

microRNA 548l. microRNAs (miRNAs) are short (20-24 nt) non-coding RNAs that are involved in post-transcriptional regulation of gene expression in multicellular organisms by affecting both the stability and translation of mRNAs. miRNAs are transcribed by RNA polymerase II as part of capped and polyadenylated primary transcripts (pri-miRNAs) that can be either protein-coding or non-coding. The primary transcript is cleaved by the Drosha ribonuclease III enzyme to produce an approximately 70-nt stem-loop precursor miRNA (pre-miRNA), which is further cleaved by the cytoplasmic Dicer ribonuclease to generate the mature miRNA and antisense miRNA star (miRNA*) products. The mature miRNA is incorporated into a RNA-induced silencing complex (RISC), which recognizes target mRNAs through imperfect base pairing with the miRNA and most commonly results in translational inhibition or destabilization of the target mRNA. The RefSeq represents the predicted microRNA stem-loop. [provided by RefSeq, Sep 2009] (NCBI Entrez Gene Database, 100302275)

Genes (503):
APLP2, FAM89A, KITLG, CNEP1R1, PIBF1, LRP1B, SPACA1, PIK3C2A, RALGPS1, MAL, LIX1L, GRIP1, IFT25, DIPK2A, DESI2, C11orf87, PGM2, NFKB1, FAM91A1, SPAG6, SH2D1A, RGMB, PAPPA, KGD4, N4BP2,
UBE2K, RPS6KA3, ATP6AP2, IRAK1BP1, LIF, PLPP5, NCAPD2, TNS1, MED13, PFKFB4, NOL10, SPOPL, ASAP2, NEGR1, PPHLN1, RHOQ, KMT2A, ARFIP1, DCUN1D4, KCTD5, SLAIN1, STAT5B, RBFOX2, ATP10B, MBD2,
RAP1A, HEY2, NKTR, APPBP2, NDC1, ABHD13, NEK7, TLCD4, ERO1B, METAP2, GATA2, ATG16L1, BDH2, GCNT2, NFIA, GAS7, PPIC, NECTIN2, ZFPM2, COG3, NT5E, ZEB2, HNRNPH2, EGR2, RPL36A-HNRNPH2,
SLC35D1, PPP6C, IGSF11, EP400, MAGEL2, RAB33B, E2F4, RWDD4, REV3L, PPIL4, GDF10, PLCXD3, HSPE1-MOB4, DDX43, FAM135A, GPM6A, MOB4, IGF2BP3, DPYS, CHD9, CPEB4, ETF1, H3-3B, NUDT11, MEGF11,
FAM177A1, AHDC1, FOXF2, MYO5B, ZXDC, ZCCHC2, PTPN2, PDLIM5, VPS54, MMUT, INPP5A, DCTN6, CHD3, ZCCHC14, IGFBPL1, MTPN, MAP1LC3B, CCDC89, HMGB2, IKZF2, SIPA1L2, SELENOT, ROBO2, KCNG3, CPNE8,
FAM8A1, IGIP, HIVEP2, GRIK2, DLX6, DUSP19, ZMIZ1, ANP32E, ZDHHC20, MED13L, KCNA1, NPAS3, SP1, MEIS1, AP1S3, DIAPH2, NEBL, CNR1, ACSS1, TOX3, ACTR6, SEC61A2, RAB11FIP3, ELOA, PPARGC1B,
EMSY, AHR, RPGRIP1L, LDLRAD4, CS, TRAPPC8, SULF1, MYOD1, DENND11, ANKRD44, GJC1, CDC42SE2, HOOK3, HNRNPH3, TCF7, PAIP1, CMIP, ETS1, ALDH18A1, PFKFB2, CCNL1, TENT4B, DCAF7, MYCN, RAP1B,
NOTUM, RAB39B, PARD6B, TCF7L2, MTF1, TOP2A, H3-3A, ACTR3, ARHGAP42, ARID5B, IPMK, SOCS6, SGMS2, AMFR, TAFA1, RRAS2, CPNE1, MKLN1, NTF3, AKAP19, LGR4, ZKSCAN7, RAPH1, BCL11A, ADCY1,
SRC, PTPRE, BAGE3, GALNT2, ZNF282, BAGE2, ARHGEF6, BPNT2, CSNK2A1, SLC30A4, SFXN5, SLC6A14, EMC8, LRRC59, LACTB2, BTG2, RAB22A, PTBP2, HOXB8, TXNDC5, HECA, IVNS1ABP, DDHD2, NFATC3, BRD1,
SDF4, CYBRD1, FUBP1, PARP11, ATRX, ANKH, PRNP, KANK4, LRP2, SERINC5, LY75, MAPRE1, LRP8, MYLIP, SERBP1, BCL10, RBM12B, UQCRB, KRAS, TIFAB, NLGN1, SLC5A7, ABI3BP, TBC1D2B, SMOC2,
OCLN, ARHGAP18, MED1, SEL1L3, RAB6B, APC, TADA1, RHOBTB3, SVEP1, ADAMTS1, HYCC1, LMBR1, RAP2C, EXPH5, EPC2, ADGRB3, NBEA, BTBD7, TMT1A, DOCK4, RIMBP2, STAT3, SOBP, TLX3, ASCL1,
RHOT1, DDX5, MEX3D, NADK, ACTN4, INHBE, TSHZ3, ZNF148, FOXK1, LIMS1, SKI, CSNK1D, USP7, FGFR2, RAPGEF2, EPHA3, ACVR1C, BAGE5, CELF5, BAGE4, ZBTB5, SP4, LHFPL3, TMEM135, TNFRSF19,
NUDT21, JDP2, TCF12, SIK3, TRIQK, EGR3, STXBP4, SENP1, HNRNPA2B1, CYTH3, ANXA2, SIX3, RETREG1, GMFB, STYX, FXR1, KCNAB1, DMXL1, AKAP11, MGAT4B, MCFD2, ATP2B1, PDE5A, CLINT1, ODF2L,
CBX3, TRIM9, STX7, GPR155, RAB11FIP5, SCAI, PREX1, BACH2, MGP, TMF1, ARHGAP24, SPCS2, CCNY, SETD7, TAFA5, ZNF618, ZNF660, NAA15, NOVA1, FAM120A, DCUN1D3, ZDHHC21, SGMS1, OTUD7B, SRSF3,
PRKD3, DEK, IRS1, PARP8, ALS2, MGAT4A, MMP24, AGPS, CELSR1, MARCKS, SECISBP2L, TMEM39A, SNRK, PRSS23, ZDHHC15, ENPEP, G6PC2, KLHL15, UGDH, OTX2, ZNF793, DDX3Y, QKI, ELAVL2, ZBTB6,
IGF2BP1, GJA3, FOXP2, PGK1, LSAMP, FOXN3, EIF2S2, STRBP, DIRAS2, FAXC, ANKRD17, PAPOLG, KLF3, C1QL3, ZBTB7A, SOS1, LRATD2, TMEM242, THSD4, YTHDF3, CAPN7, IKZF1, CHURC1, SS18L1, CREBZF,
FIGN, SNX18, AGO1, HECW2, GSE1, SCD5, DDX3X, L3MBTL4, TGFB2, MYSM1, ERGIC1, NPTX1, RNF169, PTBP1, YPEL2, CLDN11, FOXC1, SMAD4, LPP, UBE2R2, MYO10, NEXMIF, BCLAF3, TMTC1, PDIK1L,
DENND1B, SMG1, ZNF367, EIF4H, DCLK1, SBNO1, TBC1D8B, SPRED1, ARB2A, SPCS3, KPNA4, AGFG1, ARHGAP5, TOX, FAM81A, DBT, ANKRD12, TSHZ2, JARID2, PKHD1, MAPK9, CHD7, GPR85, TESMIN, MYT1L,
GOPC, PAK2, PBX2, XRN1, ZNF652, TMEM237, EBF1, MCTP2, CHIC1, GDNF, SH3PXD2A, WDR26, SYT4, THRB, PHIP, ACVR2B, FAM168B, NOL4L, SLAIN2, GPC6, STRN, SSH2, KLF12, FNDC3B, ADCY2,
UBASH3B, NFAT5, HYCC2, SLC23A2, SLC5A3, LHFPL4, LEPROT, SLC7A11, TSPYL1, EFCAB14, EFNA5, SYT14, ATG13, MTMR3, VAPA, KLHDC10, CYP20A1, CLCN5, MYO5A, RASAL2, WBP1L, TANC2, ATXN1, TMEM26, PRTG,
PRRG4, CPLX2, GXYLT1

Link: http://www.targetscan.org/cgi-bin/targetscan/vert_70/targetscan.cgi?mirg=hsa-miR-548l
